Shwachman-Diamond syndrome
Mus musculus, Alliance of Genome Resources disease annotations

A syndrome characterized by exocrine pancreatic insufficiency, bone marrow failure and skeletal abnormalities.

Identifier: DOID:0060479
Synonyms: congenital lipomatosis of pancreas; metaphyseal chondrodysplasia, Shwachman type; pancreatic insufficiency and bone marrow dysfunction; SDS; SDS1; Shwachman-Bodian-Diamond syndrome
Parent terms: is a metaphyseal dysplasia; is a exocrine pancreatic insufficiency; is a lipomatosis; is a Congenital Bone Marrow Failure Syndromes
Evidence codes: IEA electronic annotation; TAS traceable author statement

Associated genes (9):
- Efl1 (elongation factor like GTPase 1): implicated via orthology, IEA based on EFL1 (Hsa), RIA1 (Sce)
- Eif6 (eukaryotic translation initiation factor 6): implicated via orthology, IEA based on TIF6 (Sce)
- Pes1 (pescadillo ribosomal biogenesis factor 1): implicated via orthology, IEA based on pes1 (Dre)
- Rpl3 (ribosomal protein L3): implicated via orthology, IEA based on rpl3 (Dre)
- Sbds (SBDS ribosome maturation factor): implicated, TAS PMID:22510201; TAS (Sbds<em1(SBDS*)Dbau>) | implicated via orthology, IEA based on SBDS (Hsa); IEA based on SBDS (Hsa), SDO1 (Sce), Sbds (Dme), sbds (Dre)
- Serpini2 (serine (or cysteine) peptidase inhibitor, clade I, member 2): implicated, TAS (Serpini2<pq>) PMID:16184191
- Srp54a (signal recognition particle 54A): implicated via orthology, IEA based on srp54 (Dre)
- Srp54b (signal recognition particle 54B): implicated via orthology, IEA based on srp54 (Dre)
- Srp54c (signal recognition particle 54C): implicated via orthology, IEA based on srp54 (Dre)

Shown not to apply (1):
- Sbds : not implicated, TAS (Sbds<tm1Jrom>) PMID:16914746
